Gene list: DEPDC7 human tf ARCHS4 coexpression
Species: Homo sapiens
Database: Enrichr library ARCHS4 TFs Coexp
Set type: genes whose expression correlates most with the named gene across public RNA-seq samples
Resource: http://amp.pharm.mssm.edu/archs4

Genes (299):
TMCO2, GCGR, TULP3, PROSER1, SOAT2, RBP4, DHRS3, C8B, CPAP, UBE2Q2, MTPAP, GOLGA2P8, OOSP2, ZNF215, OTX2, FAM114A1, RP11-12A20.6, PCP4L1, RP3-454G6.2, SYAP1, RP11-98J23.1, CCDC54, U51561.1, REEP6, BOD1,
ACCSL, AK4, APOA2, TDRD12, RCAN1, GATM, CDH13, SEPTIN4, SLC35G1, SPATA31D4, CCNB3, MICAL2, BTG4, IWS1, DPPA3P2, TIMP3, HPF1, SLC51B, FAM13A, SLC39A2, SPPL2C, TCL1A, TMEM31, RP1-253B10.1, EIF2S3,
RNF148, CTA-246H3.8, TMEM171, PRM2, DLGAP5, HABP2, GTSF1L, SSMEM1, MYLIP, GAGE12G, GAGE12F, HGD, APOM, SULT1A2, ANTXRL, EBLN1, RBMX2, F2, PABPN1L, GUCY2C, TMEM37, GSTA2, KIF2B, CABS1, SELENOP,
PAIP1, CIDEB, KHDC3L, AXL, SMLR1, GAGE2A, CDH19, RP11-726G1.1, GCHFR, OOEP, TFAP2D, GGACT, GLYATL1, RNF34, HPR, NPIPB7, MEP1A, HPN, MKRN6P, CSAG2, HSD17B6, ZNF840P, PLA2G12B, ZNF845, REC114,
TPRXL, POTEB, HPX, DOCK5, SLC30A10, SPATA31A3, GPR39, SOX30, RBP2, FAM228A, OR2H1, TOPAZ1, RP11-527L4.9, CCDC27, RP11-507K12.1, AKNAD1, ALDH6A1, ZP4, TUBBP5, RP5-967N21.7, DCDC2C, SUGCT, OOSP1, TENT4A, RP11-798K23.3,
ABCG2, C3orf85, TAFA4, SLC7A7, AF196972.3, RP5-860F19.8, PGM3, NLRP4, ATG5, RBM46, ARB2BP, ACY1, AFP, SPATA31C1, SPDL1, TPPP2, RP11-341D18.2, GDF9, AGMO, TUBB7P, NLRP13, SLC5A11, SERPIND1, NSUN4, CFAP96,
NAA11, LIMA1, GTF2A1L, MS4A18, GSTA1, GAGE1, RP11-244K5.6, CFAP58, UNKL, PLGLB2, ZIM2, AC010091.1, FGB, DIO1, OAT, TRMT5, RP11-1379J22.7, CPN1, HNRNPA1P8, COX8C, EZHIP, IL24, HMGCS2, TUBB8P8, ZC2HC1B,
XX-CR54.1, AKR1D1, APOA1, LEAP2, DCDC2, TUBB8P10, NAT2, ZAR1, LRRC37A11P, DNMT1, TMEM252, C2orf78, OR8G5, RNF32, TXNDC9, SRGAP2C, TUBB8B, ADAD1, CDK7, VTN, MOS, DERA, TECTA, PRDX4, SSUH2,
H1-8, RP11-407N17.3, SPATA31D5P, TDP2, TRIM77, ABCC6P1, ACOX2, HSF2BP, ARSL, C11orf40, SLC38A8, RP11-460N20.7, UNC93A, CTAGE1, CCNP, PTGR1, TAX1BP1, SKP2, HSFY1P1, UGT2B11, RP11-451F14.1, PANX3, PTTG1, OR11H7, APOA4,
SLC6A5, SLC10A1, RP11-526D8.7, SAXO1, C10orf90, FAM220A, ZAR1L, GIPC2, ETNK2, AURKA, IGSF23, ADGRG7, FMO5, IDH1, FGA, WEE2, ACTL8, KPNA7, PDCL3, NLRP9, SOHLH2, CD109, ACOT12, DPPA5, TIGAR,
DRC11, PRM1, EBP, CCDC15, NCAPD2P1, TUBB8, HMGB3P14, GCNT1P3, RAD21L1, RP11-15J10.9, DPPA3, SPATA31D1, SLC30A7, FMO1, CAPZA3, SH2D4A, TRIM42, RGN, TUBB8P9, PDE8B, BCL2L10, LOXL3, CCZ1, PRDX3, APOC3,
KNG1, APOC4-APOC2, TXNDC2, IGHVII-44-2, RP11-1109M24.13, TUBB8P7, APOA5, GABRR3, GEMIN5, PDZK1, DMRTB1, RP11-626A5.2, GAGE12J, COLGALT1, RP11-175P13.3, USP2, ACAA2, GNRH2, TRPC7, H1-1, LRRC37A12P, LCT, SPATA31F2P, HHLA2
